Organism: Mus musculus
Source: MSigDB 2026.2.Mm, GO biological process

Members (114):
Abcb6 Abcb7 Abcc2 Abcc5 Ap3b1 Ap3b2 Ap3d1 Arhgap1 Atox1 Atp2c1 Atp2c2 Atp7a Atp7b B2m Cltc Dnm2 Fkbp4 Flvcr1 Flvcr2 Ftdc1 Ftdc2 Fth1 Fthl17a Fthl17b Fthl17c
Fthl17e Fthl17f Ftl1 Ftmt Fxn Hamp Hamp2 Heph Hfe Hif1a Hpx Hrh1 Hsd3b2 Hsd3b3 Hsd3b6 Ifng Inhca Iscu Lcn2 Lmtk2 Ltf Mcoln1 Mcoln2 Meltf Mmgt1
Mmgt2 Mt3 Myo1b Nectin1 Nos1 Pgrmc2 Pik3c2a Rab11b Rep15 Ryr2 Scara5 Sfxn1 Slc11a1 Slc11a2 Slc1a1 Slc22a17 Slc25a28 Slc25a37 Slc30a1 Slc30a10 Slc30a2 Slc30a3 Slc30a4 Slc30a5 Slc30a6
Slc30a7 Slc30a8 Slc30a9 Slc31a1 Slc31a2 Slc39a1 Slc39a10 Slc39a11 Slc39a12 Slc39a13 Slc39a14 Slc39a2 Slc39a3 Slc39a4 Slc39a5 Slc39a6 Slc39a7 Slc39a8 Slc39a9 Slc40a1 Slc41a2 Slc46a1 Slc46a3 Slc48a1 Slco2b1
Snx3 Steap2 Steap3 Steap4 Tfr2 Tfrc Timd2 Tmem163 Tmem165 Trf Trpc7 Trpm2 Trpm3 Trpm7

Gene list: GOBP_TRANSITION_METAL_ION_TRANSPORT
transition metal ion transport
Exact source: GO:0000041
